Organism: Homo sapiens
Source: MSigDB 2026.2.Hs, GO biological process

Members (41):
ACIN1 AKAP8 AKAP8L BAZ1B CBX5 CCNB1 CDK1 CHMP1A CTPS1 DFFB EHMT2 EP300 ERN2 GPER1 H1-0 H1-1 H1-10 H1-2 H1-3 H1-4 H1-5 H1-6 H1-7 H1-8 H1-9P
KMT5A NCAPD2 NCAPD3 NCAPG NCAPG2 NCAPH NCAPH2 NUSAP1 PHF13 PLK1 SMARCA5 SMC2 SMC4 TENT4A TOP2A TTN

Set: GOBP_CHROMOSOME_CONDENSATION
chromosome condensation
Exact source: GO:0030261
